# SELECTIVE IGA DEFICIENCY

Organism: Homo sapiens
Source: Enrichr library GWAS Catalog 2025
Set type: genes mapped to variants associated with a trait
Resource: https://www.ebi.ac.uk/gwas

Genes (33):
HAUS8, FOXP1, IKZF2, IL2, ZCCHC24, PFKFB3, IL2RA, EGR2, HLA-DQA1, TMEM72, PTGER4, CD86, FAM171A1, MYO9B, BCL6, ACTA2, AMBRA1, ATG13, AHI1, FCRL3, BACH1, GATA3, ADO, PTPN2, CDH23,
ORMDL3, CLEC16A, IKZF3, FAS, IL21, NCKAP5, IFIH1, MAST4
